GO term: regulation of DNA stability
Species: Candida tropicalis MYA-3404
Database: Gene Ontology annotations
Description: Any process that modulates the stability of DNA.
Identifier: GO:0097752
Parent terms: is a regulation of biological quality
Aspect: biological process
Evidence codes: IEA electronic annotation

Genes annotated directly (2):
- RAD51 (recombinase): acts upstream of or within, IEA
- CTRG_02571 (metalloendopeptidase): acts upstream of or within, IEA
